Organism: Homo sapiens
Source: Harmonizome dataset HMDB Metabolites of Enzymes
Set type: metabolite
Association: protein-metabolite associations by manual literature curation
Measurement: association by literature curation

Genes (34):
APOA1 APOA4 APOA5 APOB APOC3 APOE CD36 CEL CES1 CETP CPT1A CPT1B CPT2 DGAT1 DGAT2 LIPA LIPC LIPE LIPF LIPG LPL MGLL MOGAT1 MOGAT2 MOGAT3
MTTP P4HB PLB1 PNLIP PNLIPRP1 PNLIPRP2 PNPLA3 PNPLA4 SLC27A1

Gene list: TG(14:0/20:3n6/18:1(9Z))
Link: http://www.hmdb.ca/metabolites/HMDB42611
